Transcription factor: NFE2 (nuclear factor, erythroid 2)
Species: Homo sapiens
Database: ChEA3, ReMap ChIP-seq library
Content: genes near the strongest ChIP-seq peaks of the factor, merged over experiments

Putative targets (1454):
MIDN, CIRBP, ATP5F1D, MT-TR, MT-ND3, MT-ND4L, MT-TG, MT-ND4, MT-CO3, MT-ATP6, MT-ATP8, MT-TK, MT-TH, MT-TS2, MT-TL2, MT-ND5, MT-CO2, MT-TD, MT-TS1, MALAT1, CIRBP-AS1, MT-CO1, MT-TY, MT-TC, MT-TN,
MT-TA, MT-TW, MT-ND2, MT-TM, MT-TQ, MT-TI, MT-ND1, MT-TL1, MIR5188, MT-ND6, MT-TE, MT-CYB, UBC, JUNB, MT-RNR2, MT-TV, CBARP, MT-TT, MT-TP, MT-RNR1, MT-TF, MIR5684, BHLHE40-AS1, BHLHE40, FAM174C,
PER1, FOSB, PRDX2, ACTB, MIR6088, MIR3189, VAMP2, NEAT1, RNU6-927P, GDF15, MAFG, MILIP, MIR142, SNORD118, TMEM107, ERF, SIRT7, RNASEH2A, ZFP36, TSPOAP1, MIR4736, DDIT4-AS1, ERCC1, LRRC25, TRIB3,
CIC, GSK3A, DDIT4, MIR6883, HSP90AB1, MIR4530, BBC3, RN7SKP249, CCDC9, DLGAP1-AS2, FOS, LINC01220, TSPOAP1-AS1, MIR612, PCYT2, BORCS6, KDM6B, SLC2A1-DT, SLC2A1, MIR4647, PLEKHG2, RNU6-560P, KCNH2, NOS3, YWHAG,
MED29, PAF1, SLC35B2, LENEP, DLGAP1-AS1, MIR3190, ICAM5, JSRP1, OAZ1, ZBTB7B, PPM1N, GAPDH, RNU6-384P, ICAM4, TMEM88, KLF16, ZFP36L2, ARID3A, H3C3, FLAD1, H2BC3, PYCR1, H3C2, ID1, H2AC4,
LINC01126, SERTAD3, H4C8, H4C2, KISS1R, PPP1R15A, DVL2, HM13-AS1, PHF23, CYB5D1, MAPKAPK3, CISH, MIR3193, MIR200CHG, NPB, MIR200C, MIR4258, GABARAP, ZNF526, DEDD2, H1-2, MIR141, CKS1B, SHC1, R3HDM4,
PIM3, MIR6821, SQSTM1, NR1D1, PTPN6, MGAT4B, ZMYND8, FTL, REXO1, EHD1, ICAM1, SUPT4H1, ZKSCAN3, MIR661, PLEKHA4, PPP1R35, MYADML2, PLEC, CCDC85B, CLCF1, MIR1229, FIBP, PTP4A2, RNU7-1, SLC25A37,
TUBA4B, GLB1L, STK16, RAD23A, PEAK3, MIR195, SSBP4, MIR497, NFKBIE, EFNA2, KLF9, BACC1, LINC01094, RNU6-1238P, C12orf57, MIR497HG, SCARNA12, MNT, NRSN2-AS1, H4C1, PIM2, MIR324, ZCWPW1, FOXO3, FOSL1,
MEPCE, RTN2, MIR6515, MYH9, BCL6B, RNASEK-C17orf49, NAB2, MIR192, MXI1, SLC20A1, DUSP1, RNASEK, CALR, ALOX12-AS1, NEMP1, MIR194-2, ZSCAN31, LTC4S, SYCE2, MIR5695, STK40, ZGLP1, NRSN2, BLVRB, ATG9B,
H3C1, GADD45A, TUBB4B, FARSA-AS1, FARSA, HMBS, CTSW, DLG4, MIR6835, IRF2BP2, SPTBN4, ATP6V0C, TRIM41, MIR4638, SCARB1, NQO2, LINC01011, RHOF, HMGA1, ABCB6, TRIM7, ANKZF1, ATG9A, LINC01089, INAFM1,
H3C4, MIR194-2HG, SETD1B, H2AC7, H2BC7, PHB2, ABCB8, EMG1, KLF1, KCNN4, H2AC11, ELP5, DENND4A, VPS11, CTDSP1, H2BC11, ZP3, KLF6, BAX, PSAP, H4C4, H4C5, EFEMP2, CTDNEP1, CDC37,
H4C9, G6PC3, SLC16A3, PDE4A, CIMIP2A, GADD45GIP1, ACADVL, PLEKHH3, SERTAD1, SLC35A2, SLC34A3, FBXL16, POLR2E, TBC1D10C, H1-1, GCDH, NBEAL2, MARK3, CCDC106, RNF215, METRN, JMJD8, IFI30, DNASE2, RHOT2,
WDR24, STUB1, DBP, ALYREF, RNU6-564P, MAP2K3, SMIM29, PIEZO1, PKM, STPG3, HM13, NANOS3, AURKB, PLK3, MPV17L2, SDF2L1, RNF224, MTFP1, RHBDL1, UNC45A, CARD19, STPG3-AS1, MIR26B, SCYL1, MLLT11,
OSM, DYNLT4, ZNF672, PYGO2, NELFB, GALE, H2BC12, H2AX, TMEM151B, H2AC12, ZNF581, ANTKMT, CYSRT1, ANAPC11, BTBD19, ZFTRAF1, ZNF580, CCDC12, ZNF48, KIFC2, C19orf73, MIR3143, MIR6787, TUBG2, PPFIA3,
FDX2, LSM12, GPX4, MSL1, AP5S1, LINC01962, DPH2, ENO1-AS1, H2BC10, CCDC88B, PRDX5, TRMT112, VEGFA, MIR6750, RNF208, S100A5, CCDC116, SLC29A1, HDDC3, FCRLB, ENO1, AMDHD2, WDR90, CCDC57, PGPEP1,
S100A6, ATP6V0B, VASP, LINC01730, H2BC8, RN7SKP239, H2AC8, WBP2, RN7SL466P, MIR3188, SLC16A13, HES7, YDJC, NFE2, RPL18, RPLP2, COPZ1, PIDD1, H3C8, BEST1, JUND, SPHK2, SH3BP5L, MIR7155, MIR3124,
LIN7B, TULP2, LINGO3, APOC1, HMGN4, LINC01970, SNORA52, SPACDR, GATD1, MIR4505, ABCC4, TOR4A, MYL11, PNPLA2, TBC1D14, GRINA, B4GALT3, LINC00656, LINC01273, BTG2-DT, BTG2, SH2B3, SLC25A22, STOML2, SMG9,
DHX34, ABHD17A, LAMTOR1, PANO1, CMPK2, RSAD2, CDC42SE1, RAB3A, TBC1D10B, NUCB1, ARMC5, CEND1, MRPL4, GABPB2, CDT1, CNTNAP1, TXNIP, RAB35, IFFO1, TUBB2A, S100A9, S100A3, ARRDC2, POLD4, HOOK2,
CEBPB, MIR152, C5AR2, CFL1, HAGHL, PES1, CCDC78, NAIF1, SLC25A25, GRK6, PRR7-AS1, TCN2, U2AF2, COPZ2, CD68, PRR7, DAND5, CA11, SLC6A6, S100A4, CLDN6, RNU6-1243P, TGFB1I1, FGD6, PIGO,
ODAD1, VEZT, CARNS1, TNFRSF12A, SERPINH1, TBC1D17, MIR6749, TONSL, UROD, PRKAR2B, LYPLA2, MPDU1, CEBPB-AS1, PPP1R14B, THOC6, B4GALT2, HCFC1R1, FKBP2, PFN3, EMP3, SNORA67, PNKP, AKT1S1, CYB561, PITHD1,
PCBP1-AS1, MCM7, LDB1, ANAPC15, ELOA-AS1, AP4M1, RNU7-107P, HYOU1, BEST4, CLDN9, RN7SL566P, LSM10, APOE, CASTOR1, CLCN3, HECTD3, NEK1, SNORD10, LINC01816, SNORD66, CNPY4, MIR4692, CCR10, FOXH1, TAF6,
SLC11A1, FSCN1, ZNF213, FAM131A, NOTUM, ZC3HAV1, KAT2B, ZNF692, RBCK1, S1PR4, MAN2A2, SNORA48, MPG, F12, PIP4P1, ASIC4, ESRRA, MYMX, MCOLN1, RNF24, PEDS1, SACK1E, PEDS1-UBE2V1, SH3BGRL3, MIR23A,
RNU6-304P, TXNDC2, STON2, CRACR2B, DOT1L, BCKDK, AP3D1, RHBDF1, EIF4G1, MIR4750, ALOXE3, ZNF213-AS1, MZF1-AS1, UBE2M, MIR27A, HEXIM1, MIR4321, SNORA28, EIF4A1, CSNK1D, HNRNPL, RNPEPL1, RNU7-38P, NDOR1, TMEM203,
MIR24-2, LINC01485, PNP, MARCHF9, TUSC2, CDK4, EEF2, RPS2, SNHG9, SNORA78, HEXIM2, PPP1R16A, EMILIN1, SIGLEC8, FOLR3, RNF151, MZF1, RTN4, C2CD2L, MIR6855, MIR301B, ESYT1, SH2D6, SLC34A1, ZC3H10,
SNORA64, TRMT1, NACC1, PIK3R2, UNC13D, STX10, IER2, SNORA10, MCRIP2, TBL3, C1orf56, TMCO1, CAPG, RAB3IL1, PBXIP1, AMPD3, H3C6, MIR130B, LAPTM5, METTL26, PGLYRP4, ESYT2, MUS81, SOX15, STAT5A,
HYAL2, UCK2, SEPTIN1, SDE2, TPRN, HCG11, FAM53B-AS1, APEX1, RN7SL513P, OST4, CHMP2A, LYL1, OSGEP, LINC01353, LPAR5, C11orf68, ZNF784, SLC25A25-AS1, DHRS13, MIR1181, ANKMY1, GASAL1, DRAP1, TBX6, ZNF358,
RNU5E-6P, H2BC6, PPP1CA, CD151, CMBL, NEURL2, MBLAC1, KAT8, CHD4, RASSF1-AS1, RPL41, HNRNPA1, PCBP1, CBX5, RNU7-181P, RNY3P8, DUSP28, NFE2L1, SNHG25, SNORD104, TMEM91, KHK, AMH, SNORA50C, NDUFB10,
ORAI3, CTSA, NDUFS2, MIR6728, SNORD37, VEGFB, TK2, CKLF, CHID1, NCLN, CKLF-CMTM1, SETD1A, ZNF217, PLCB3, UBTF, MIR6782, MAFK, EIF5, MYNN, IRF2BPL, FTH1, RHOG, STX3, LINC00324, MIR181C,
VAPA, ASIC3, ST6GALNAC4, BSG, CLDN7, RDH5, DYNC1H1, NFIC, FLOT2, DNAJC4, MIR181D, IQCN, ADM, ARAP1, LSM4, PNPLA6, DIDO1, ST6GALNAC6, RASSF1, HBG1, CTSB, FLT3LG, PTTG1IP, ZMYND10-AS1, GID8,
CD63, ADAMTS4, WDR18, TALDO1, TGFB1, MIR4687, STARD10, TUBA4A, STIM1, STAM, RPL3L, AGBL5-IT1, ZNF205, PPP4C, STAM-DT, PDLIM7, CDC25B, TRPT1, CENPB, DNAJB2, ITGA7, BLOC1S1, PPOX, CTSD, C5AR1,
VKORC1, NUDT22, DDA1, LINC02288, UBE2O, BAZ2A, RCCD1, NRROS, PIGX, SNORD96A, GPS2, ATOSB, OGFOD2, RNU6-920P, AANAT, AGBL5-AS1, ISYNA1, H2BC5, H4C12, SPATA25, APRT, HPS1, OGDH, ABHD8, PLPPR2,
ALDOA, TNFAIP3, FKBP5, CATSPERZ, TRABD, SNORA70, H2BC15, IDH1-AS1, MIR106B, CYC1, MIR5194, AUP1, GLRX, PLTP, MIR93, MAF1, ACTRT3, CSNK1G2, RN7SL697P, MIR25, NUMBL, LASP1, MIR6807, H2AC15, HTRA2,
RNU6-502P, ADGRE5, LINC01063, MIR4470, ASPH, QPRT, JMJD6, METTL23, EIF5A, LINC01132, PIM1, PMM1, DGKZ, H2AC20, H2BC21, SPI1, FADS1, UTP11, H1-4, PIP5KL1, LTBP4, FBXL19-AS1, SNORD38A, GATA2, FBXL19,
TWF2, SNORD95, BOLA1, H2AC21, RAB11FIP1, SCO2, RNA5SP392, DAPK1, PGAP6, MRPL35, SNORD46, TRIM47, ADGRG3, PPRC1, CCDC9B, SNORD55, YPEL3, RNU4-27P, SLC10A3, PLP2, RNF145, MATCAP1, IMMT, GRIN3B, GALK1,
MYO1F, TAFAZZIN, RPS8, RNU7-103P, FBXL14, DBN1, RN7SL251P, SCAMP4, MKNK2, IGF2R, NME4, GATA2-AS1, TSC22D4, ADAT3, MAST1, TMEM198, MOB1A, MBNL1-AS1, GLRX5, PIH1D1, UBL4A, LINC01814, CHPF, SLC25A39, DNASE1L1,
TAGLN2, SCARNA13, BLOC1S4, ALDH16A1, TYMP, SEC14L2, FHL3, TONSL-AS1, ATN1, SLC5A2, GRN, PPCDC, BGLT3, HEMGN, FAM3A, CORO1C, HYAL1, RASA3, TMSB10, SPACA4, LINC03040, INAFM2, DOK1, CFAP276, ELAPOR1,
PTOV1-AS2, CYP27B1, NPRL3, DQX1, CASC3, ABHD2, TFAP4, MRPS23, BEST2, ALOX12, TMEM205, TRABD2A, MIR4487, RHOBTB3, NR1D2, PRR19, MIR671, RAB3D, ETFB, CHPF2, CLDND2, MIR6794, SESN2, FAM20B, PPM1M,
STAT5B, PFN1, MAFF, PANX2, CBFA2T3, MAVS, SNHG10, CDC42EP4, FRMD8, ATXN7L3, RNU1-58P, NKG7, MAGIX, HOXB8, ZMYND10, RTBDN, RPS6KB2, RNU6-1018P, NOXO1, GFER, PTMA, SPEF1, RGS9BP, PHF13, ENO3,
EPB41, H2AC6, H2BC4, SNORD59A, DPM2, NRL, WFIKKN1, LAMB3, TNFRSF1A, RNU6-487P, ALDH4A1, ATG4D, RPL13A, TRIM28, GDPD5, LRRC23, DCAF11, RNA5SP124, MIR4710, MAP3K2, ZBTB7A, PTGES2, TPI1, POLR2L, H1-5,
H3C11, ZSWIM1, CCDC159, IDH1, CFLAR, MRFAP1L1, SLC3A2, TM7SF2, PTGES2-DT, SWSAP1, GYPC, SNHG1, COPS6, PIKFYVE, MXD3, SNORD25, TSPAN4, RN7SL525P, H3C10, FURIN, SMARCD2, C3orf18, WDR97, SLC16A11, H4C11,
SNORD26, C10orf105, ATP5F1B, KRI1, SGMS1-AS1, GATA1, C1orf116, AHNAK, HOXB9, ATP5IF1, ANKRD27, INF2, SNORD27, CORO6, FES, NKIRAS1, CCND3, AKIRIN2, CATIP-AS1, SNORD28, CIMAP1B, CDKN2D, HTATIP2, TMC6, H2AC13,
YIF1A, FAM89B, RN7SL128P, TAF8, H4C13, AGPAT2, ZNRD2, ZNRD2-DT, H2BC13, RNU6-9, ARHGAP45, PPP2R2D, H2AC16, PTBP1, DUSP12, SGMS1, MRPL40, SNORD30, MIR4749, ZNHIT2, HDAC6, AGFG2, SHARPIN, KLHL21, POU2F2,
MACIR, OSER1-DT, TMEM151A, FERMT3, OSER1, SREBF1, SNORD22, EEF1AKMT3, EIF1, TLR9, MIR4779, TMC8, MIR29B2, EXOC3L1, PFKFB2, MIR4738, NUP153, ZSCAN10, RALGDS, RPL10, HOXB-AS4, TBC1D24, TIMM17B, MED16, ADORA2B,
SELPLG, SHKBP1, UNK, C9orf78, PPP1R13L, E2F3, MIR6893, GPAA1, SERPINB6, EFHD2, TICAM1, SLC4A2, SCARNA2, SIGLEC10, NYAP1, H2AC14, PQBP1, RNU6-792P, H2BC14, AP2A2, MFSD11, HFE, SLC1A5, POLR1G, TLCD1,
LINC00885, FANCG, STRN4, MIR636, PRX, USP20, CFAP45, ZNF771, MIR4259, AGBL5, LRRC27, RNA5SP478, TRAF4, MIR29C, STK32C, C1orf35, SNORD32A, PTOV1-AS1, PRSS53, RFX1, SRGN, TERC, KLF10, E2F4, EHBP1L1,
SEMA4A, YBX2, DNAJC8, SRSF2, CYB561D2, PRCC, CHIT1, TAOK3, MIR1244-1, IL40, BZW2, MIR153-1, GPR137, NPRL2, NHERF1, MIR3615, LCP2, MIR196A1, METTL1, FKRP, DOK3, ANKMY2, ATG16L2, PTOV1, ADAM8,
IL1R1, SLC30A1, SNORD33, SH2D3A, EEF1G, PAFAH1B3, RARA-AS1, PRKACA, KLF11, HYAL3, MIR6847, MGAT3, MRPL55, RN7SL391P, NAA80, PLCD3, LOXL3, ZNF787, DHDH, TNK2-AS1, NAGLU, CAPN10-DT, ATG2A, NDEL1, CDK5,
CAPN10, SNORD34, RN7SL265P, IPO13, FADS3, BICDL2, AMN1, TRMO, AGAP2, SENP3-EIF4A1, BICDL3P, SPN, RN7SL363P, LINC00910, SNORD35A, H1-3, USP21, GNG8, MXRA7, ACTN4, HOXB7, VIL1, ARL6IP4, PPP2R5B, EXOSC4,
PDIK1L, RNU6-761P, MIR3649, CNBP, UAP1L1, CEMP1, TMBIM1, LINC01270, ELF4, NEK8, HEMK1, TMEM259, H3-3B, PTGIR, RNU6-2, DNAJB12, MRPL49, SLC39A13, RNU7-169P, MIR6747, ELL2, GCAT, PLAUR, TBC1D22A, NOL3,
PROC, PTPRJ, FAAP20, CXXC5-AS1, LINC01841, WDR59, RNU2-4P, RPL15, TNIP1, ZNRF1, RACK1, FAU, MIR126, RINL, BCL3, CXXC5, LAGE3, ERN1, DPAGT1, ACBD4, SPEN, MAT2A, NCAPH2, LMNA, LTB4R,
CIDEB, WDR74, RNU2-2, SLC2A4, B9D2, RNU7-140P, MRPL34, DDX39A, ITGB2-AS1, H1-0, RNU6-950P, MIR190B, ZBTB45, NR4A1, MIR3178, CYRIB, RGS14, PTPRJ-AS1, MRPL24, MAN1B1-DT, MAN1B1, MRPL28, MSRB1, SMAD3, SENP3,
TUT1, MIR7109, EML3, LMF2, VILL, NECAB3, EZR, TPM3, ROM1, ABHD11, NFATC3, MIRLET7G, E2F3-IT1, RFT1, PHGR1, KCNK4, MIR1238, CCDC24, POLR3GL, TMEM245, SNAI1, FZR1, MIR1908, NOP2, HOXB6,
RPS6KA4, TNFSF9, IFT56, RETN, ANKRD34A, HOXB3, PLEKHF1, ADORA3, RPS16, SAPCD2, RETREG3, STX1A, UBAC1, PA2G4, SIGMAR1, LTBP3, MIR1290, HINT3, DDX41, GALT, GMPPA, RTN4RL2, SLC68A1, GYS1, SUDS3,
TMEM253, MIR4666A, ACRBP, PCYT1A, C1orf162, LPIN2, DCST2, TOMM40, MIR4645, PLEKHB2, NEURL4, TUBG1, DCST1, EZR-AS1, LINC01836, PLD1, PTK2B, GREP1, HJV, PLCB2, ZFAND2B, RUVBL2, ECE1, MAP3K8, GADD45G,
SUPT5H, MTA2, VAV1, BAD, LIM2, C19orf84, RNU6-1137P, MAPKAPK2, USP5, TRIM35, ZNF843, SPATA2, AFF1, CDCA3, MEX3A, E2F1, RNU6ATAC4P, S100A12, ARAP3, PRDX6, SLC22A4, P4HA2, DAPK3, SOX12, TLCD3B,
MIR3132, FHOD1, SH2D3C, ANO8, PIK3CB, SLC25A45, CAMK2G, YWHAZ, GTPBP3, KLHL6, LMO2, HECTD4, DECR2, EMD, MIR191, CIAO3, SNORD3J, SNORA10B, TMEM214, H2BC26, TNK2, NDUFAF3, BNIPL, MAPK13, RN7SL416P,
MIR3620, MIR425, NRARP, DALRD3, MIR4482, H2BC9, SNORD4B, TRAPPC10, TEC, H2AC25, KCNE3, PRSS8, RPS6KB2-AS1, PLA2G6, LCN15, RN7SL862P, MIR4420, C21orf58, LRRN4CL, CD248, ATP6V1A, IL12RB1, DOHH, VSIR, ZNF335,
PHOSPHO1, GLYCTK, RAPGEF3, SNORD42A, LIF, USP15, MIR6125, ABCB9, SACK1A, IBA57, NAA50, NT5DC4, LINC01484, ZNF219, ARID1A, MAST3, CD82, FITM1, PCNT, SBNO1, MIR8072, IBA57-DT, C1S, GSTO2, KLHL6-AS1,
THAP11, TREX1, TRIP10, H3C7
